Organism: Saccharomyces cerevisiae S288C
Source: Gene Ontology annotations
Aspect: biological process
Evidence codes: IBA biological aspect of ancestor; IMP mutant phenotype

Genes annotated directly (1):
- MSW1 (tryptophan--tRNA ligase MSW1): involved in, IMP PMID:2999114; IBA

GO term: mitochondrial tryptophanyl-tRNA aminoacylation
The process of coupling tryptophan to tryptophanyl-tRNA in a mitochondrion, catalyzed by tryptophanyl-tRNA synthetase. In tRNA aminoacylation, the amino acid is first activated by linkage to AMP and then transferred to either the 2'- or the 3'-hydroxyl group of the 3'-adenosine residue of the tRNA.
Identifier: GO:0070183
Parent terms: is a tryptophanyl-tRNA aminoacylation; is a tRNA aminoacylation for mitochondrial protein translation
